Lymphocyte Mediated Immunity (GO:0002449)
Homo sapiens, Enrichr library GO Biological Process 2026

Set type: genes annotated to a Gene Ontology biological process
Resource: http://www.geneontology.org/

Genes (21):
BTN3A2, BTN3A3, C4BPA, CD46, CD70, CD8A, CR1, CR1L, CR2, GNL1, JAG1, KLRC1, KLRC2, KLRC3, KLRC4, KLRD1, MSH2, MYO1G, SCART1, SLA2, TYROBP
